pancreas branching epithelium tip
Mus musculus, Alliance of Genome Resources curated wild-type expression

Identifier: EMAPA:35649
Parent terms: part of pancreas epithelium
Aspect: anatomical structure

Genes expressed here (97):
- Spp1 (secreted phosphoprotein 1): (TS22, RNA in situ) PMID:18554416
- Cckar (cholecystokinin A receptor): (TS22, RNA in situ) PMID:18554416
- Hsp90aa1 (heat shock protein 90, alpha (cytosolic), class A member 1): (TS22, RNA in situ) PMID:18554416
- Id1 (inhibitor of DNA binding 1, HLH protein): (TS22, RNA in situ) PMID:17609113
- Reg1 (regenerating islet-derived 1): (TS22, RNA in situ) PMID:18554416
- Arhgdig (Rho GDP dissociation inhibitor gamma): (TS22, RNA in situ) PMID:18554416
- Ctrl (chymotrypsin-like): (TS22, RNA in situ) PMID:18554416
- Phf11d (PHD finger protein 11D): (TS22, RNA in situ) PMID:18554416
- Pgam2 (phosphoglycerate mutase 2): (TS22, RNA in situ) PMID:18554416
- Alg8 (ALG8 alpha-1,3-glucosyltransferase): (TS22, RNA in situ) PMID:18554416
- Copg1 (coatomer protein complex, subunit gamma 1): (TS22, RNA in situ) PMID:18554416
- Gch1 (GTP cyclohydrolase 1): (TS22, RNA in situ) PMID:18554416
- Ctrb1 (chymotrypsinogen B1): (TS22, RNA in situ) PMID:18554416
- Clu (clusterin): (TS22, RNA in situ) PMID:18554416
- Plk3 (polo like kinase 3): (TS22, RNA in situ) PMID:18554416
- Surf4 (surfeit gene 4): (TS22, RNA in situ) PMID:18554416
- Ehf (ets homologous factor): (TS22, RNA in situ) PMID:18554416
- Dhx34 (DExH-box helicase 34): (TS22, RNA in situ) PMID:18554416
- Ak3 (adenylate kinase 3): (TS22, RNA in situ) PMID:18554416
- Bex4 (brain expressed X-linked 4): (TS22, RNA in situ) PMID:18554416
- Selenos (selenoprotein S): (TS22, RNA in situ) PMID:18554416
- Abcf2 (ATP-binding cassette, sub-family F member 2): (TS22, RNA in situ) PMID:18554416
- Afp (alpha fetoprotein): (TS22, RNA in situ) PMID:18554416
- Anxa13 (annexin A13): (TS22, RNA in situ) PMID:18554416
- Cel (carboxyl ester lipase): (TS22, RNA in situ) PMID:18554416
- Rap1gap (Rap1 GTPase-activating protein): (TS22, RNA in situ) PMID:18554416
- Rbpjl (recombination signal binding protein for immunoglobulin kappa J region-like): (TS22, RNA in situ) PMID:18554416; (TS22, RNA in situ) PMID:17609113
- Fkbp11 (FK506 binding protein 11): (TS22, RNA in situ) PMID:18554416
- Amy (amylase complex): (TS22, RNA in situ) PMID:17609113
- Nupr1 (nuclear protein transcription regulator 1): (TS22, RNA in situ) PMID:18554416
- Cela3b (chymotrypsin-like elastase family, member 3B): (TS22, RNA in situ) PMID:18554416
- Rpl7l1 (ribosomal protein L7-like 1): (TS22, RNA in situ) PMID:18554416
- Spink1 (serine peptidase inhibitor, Kazal type 1): (TS22, RNA in situ) PMID:18554416
- Dct (dopachrome tautomerase): (TS22, RNA in situ) PMID:18554416
- Acp5 (acid phosphatase 5, tartrate resistant): (TS22, RNA in situ) PMID:18554416
- Etv5 (ets variant 5): (TS22, RNA in situ) PMID:17609113
- Hspa5 (heat shock protein family A (Hsp70) member 5): (TS22, RNA in situ) PMID:18554416
- Ppib (peptidylprolyl isomerase B): (TS22, RNA in situ) PMID:18554416
- Gata4 (GATA binding protein 4): (TS22, RNA in situ) PMID:18554416
- Foxa2 (forkhead box A2): (TS22, immunohistochemistry) PMID:23471965
- Zdhhc4 (zinc finger, DHHC domain containing 4): (TS22, RNA in situ) PMID:18554416
- Gnmt (glycine N-methyltransferase): (TS22, RNA in situ) PMID:18554416
- Cldn3 (claudin 3): (TS22, RNA in situ) PMID:18554416
- Onecut1 (one cut domain, family member 1): (TS22, RNA in situ) PMID:18554416
- Zdhhc2 (zinc finger, DHHC domain containing 2): (TS22, RNA in situ) PMID:18554416
- Fh1 (fumarate hydratase 1): (TS22, RNA in situ) PMID:18554416
- Cpa1 (carboxypeptidase A1, pancreatic): (TS22, RNA in situ) PMID:17609113; (TS22, RNA in situ) PMID:18554416; 6 more
- Myc (Myc proto-oncogene, bHLH transcription factor): (TS22, RNA in situ) PMID:17609113; (TS20, RNA in situ) PMID:17609113
- Noxa1 (NADPH oxidase activator 1): (TS22, RNA in situ) PMID:18554416
- Pnliprp1 (pancreatic lipase related protein 1): (TS22, RNA in situ) PMID:18554416
- Rrm1 (ribonucleotide reductase M1): (TS22, RNA in situ) PMID:18554416
- Lrig3 (leucine-rich repeats and immunoglobulin-like domains 3): (TS22, RNA in situ) PMID:18554416
- Txnl1 (thioredoxin-like 1): (TS22, RNA in situ) PMID:18554416
- Nr5a2 (nuclear receptor subfamily 5, group A, member 2): (TS22, RNA in situ) PMID:17609113
- Nr2f6 (nuclear receptor subfamily 2, group F, member 6): (TS22, RNA in situ) PMID:18554416
- Rpl37a (ribosomal protein L37a): (TS22, RNA in situ) PMID:18554416
- Serpina10 (serine (or cysteine) peptidase inhibitor, clade A (alpha-1 antiproteinase, antitrypsin), member 10): (TS22, RNA in situ) PMID:18554416
- Ptf1a (pancreas specific transcription factor, 1a): (TS22, RNA in situ) PMID:17609113; (TS20, RNA in situ) PMID:17609113
- Eif2ak3 (eukaryotic translation initiation factor 2 alpha kinase 3): (TS22, RNA in situ) PMID:18554416
- Ces1d (carboxylesterase 1D): (TS22, RNA in situ) PMID:18554416
- Idh2 (isocitrate dehydrogenase 2 (NADP+), mitochondrial): (TS22, RNA in situ) PMID:18554416
- Clps (colipase, pancreatic): (TS22, RNA in situ) PMID:18554416
- Rnf43 (ring finger protein 43): (TS22, RNA in situ) PMID:18554416
- Prss3b (serine protease 3B): (TS22, RNA in situ) PMID:18554416
- Sympk (symplekin): (TS22, RNA in situ) PMID:18554416
- Hmgb2 (high mobility group box 2): (TS22, RNA in situ) PMID:17609113
- Suclg1 (succinate-CoA ligase, GDP-forming, alpha subunit): (TS22, RNA in situ) PMID:18554416
- Casp3 (caspase 3): (TS22, RNA in situ) PMID:18554416
- Rnase4 (ribonuclease, RNase A family 4): (TS22, RNA in situ) PMID:18554416
- Ddc (dopa decarboxylase): (TS22, RNA in situ) PMID:18554416
- Cela1 (chymotrypsin-like elastase family, member 1): (TS22, RNA in situ) PMID:18554416
- P2rx1 (purinergic receptor P2X, ligand-gated ion channel, 1): (TS22, RNA in situ) PMID:18554416
- Pnliprp2 (pancreatic lipase-related protein 2): (TS22, RNA in situ) PMID:18554416
- Serpina6 (serine (or cysteine) peptidase inhibitor, clade A, member 6): (TS22, RNA in situ) PMID:18554416
- Hmga1 (high mobility group AT-hook 1): (TS22, RNA in situ) PMID:18554416
- Spdef (SAM pointed domain containing ets transcription factor): (TS22, RNA in situ) PMID:17609113; (TS22, RNA in situ) PMID:18554416
- Gulo (gulonolactone (L-) oxidase): (TS22, RNA in situ) PMID:18554416
- P4hb (prolyl 4-hydroxylase, beta polypeptide): (TS22, RNA in situ) PMID:18554416
- Tor3a (torsin family 3, member A): (TS22, RNA in situ) PMID:18554416
- Tmed6 (transmembrane p24 trafficking protein 6): (TS22, RNA in situ) PMID:18554416
- Nr0b2 (nuclear receptor subfamily 0, group B, member 2): (TS22, RNA in situ) PMID:18554416
- Khsrp (KH-type splicing regulatory protein): (TS22, RNA in situ) PMID:18554416
- Amy1 (amylase 1, salivary): (TS22, RNA in situ) PMID:18554416
- Rpp14 (ribonuclease P 14 subunit): (TS22, RNA in situ) PMID:18554416
- Hmgb1 (high mobility group box 1): (TS22, RNA in situ) PMID:17609113
- Ide (insulin degrading enzyme): (TS22, RNA in situ) PMID:18554416
- Xbp1 (X-box binding protein 1): (TS22, RNA in situ) PMID:17609113; (TS22, RNA in situ) PMID:18554416
- Cpn1 (carboxypeptidase N, polypeptide 1): (TS22, RNA in situ) PMID:18554416
- Alg3 (ALG3 alpha-1,3- mannosyltransferase): (TS22, RNA in situ) PMID:18554416
- Bhlha15 (basic helix-loop-helix family, member a15): (TS22, RNA in situ) PMID:18554416; (TS22, RNA in situ) PMID:17609113
- Mat1a (methionine adenosyltransferase 1A): (TS22, RNA in situ) PMID:18554416
- Eif4ebp1 (eukaryotic translation initiation factor 4E binding protein 1): (TS22, RNA in situ) PMID:18554416
- Sdhc (succinate dehydrogenase complex, subunit C, integral membrane protein): (TS22, RNA in situ) PMID:18554416
- Id2 (inhibitor of DNA binding 2): (TS22, RNA in situ) PMID:18554416; (TS22, RNA in situ) PMID:17609113
- Slbp (stem-loop binding protein): (TS22, RNA in situ) PMID:18554416
- S1pr3 (sphingosine-1-phosphate receptor 3): (TS22, RNA in situ) PMID:18554416
- Slc25a3 (solute carrier family 25 (mitochondrial carrier, phosphate carrier), member 3): (TS22, RNA in situ) PMID:18554416
